Brenner tumor of ovary
Homo sapiens, Enrichr library Rare Diseases AutoRIF ARCHS4 Predictions

Set type: genes associated with a disease
Resource: https://amp.pharm.mssm.edu/geneshot/

Genes (200):
ABCC1, ABCD1, ADAR, ADORA2A, AMPD3, ANAPC2, ANXA11, AP5B1, AP5Z1, APH1A, ARAP1, ARHGEF11, ARHGEF2, BCL3, BLTP2, CANT1, CAPZB, CCDC71, CCR5, CD274, CD40, CD68, CEBPB, CH507-9B2.1, CHMP4B,
CHPF2, CHST11, CLCN7, CMTR1, CREG1, CSK, CTDSP1, CTSZ, CYTH1, DCAF15, DHX58, DNM2, DOCK2, DOT1L, DUSP5, EFHD2, EHBP1L1, EHD1, EHD4, ELF4, ELL, EMILIN2, EML3, FAM120A, FBRS,
FCGRT, FLII, FOSL2, FURIN, GAA, GAK, GATAD2A, GBP2, GNAI2, GNB2, GPR84, GRAMD1A, GRINA, GRK2, GRN, HCK, HELZ2, HLA-A, ICAM1, IER3, IFNGR2, IGF2R, IL10RA, IL1RN, IL4R,
IRF5, ISY1-RAB43, KDM2A, KDM5C, KHNYN, KLF13, LAMP1, LAP3, LAPTM5, LGALS9, LILRB2, LILRB4, LITAF, LRP10, LYN, MAN2B1, MAP2K3, MAPKAPK2, MBD2, METRNL, MGAT1, MMP19, MOB3C, MOGS, MSC,
MSN, MVP, MYH9, MYO1G, MYO9B, N4BP1, NFKB1, NFKB2, NFKBIE, NINJ1, NOP9, NUCB1, OGFR, OSCAR, PACSIN2, PARP10, PARP12, PARP14, PFKFB3, PHRF1, PI4K2B, PIK3AP1, PIK3R5, PILRA, PIM3,
PLAUR, PLEKHM2, PLEKHO2, PML, PPIF, PPP1R18, PPP6R1, PRKCD, PTPN1, RAB35, RAB5C, RAPGEF1, RELB, REXO1, RHOG, RIPK1, RNF19B, RPS6KA1, SART1, SBNO2, SDF4, SEPTIN9, SH3BP1, SIGLEC1, SLAMF7,
SLC15A3, SLC2A6, SLC43A3, SOCS1, SOCS3, SPHK1, SQOR, SRC, STAT5A, STAT6, STK40, STX11, STXBP2, SUPT6H, SZRD1, TAP1, TATDN2, TBC1D2B, TCIRG1, TEP1, TGFB1, TICAM1, TLN1, TLR2, TMBIM1,
TMEM127, TNFAIP2, TNFRSF14, TNFRSF1B, TNIP1, TOM1, TRAF1, TRAPPC10, TRIM25, TRIP10, TYK2, TYMP, U2AF2, UBE2Z, UNC93B1, UPF1, USP12, VASP, WDR1, WDR81, XAB2, ZC3H12A, ZDHHC5, ZNF710, ZNFX1
